FADS1
Homo sapiens, Enrichr library BioPlex 2017

Set type: proteins that physically interact with the named protein or belong to its complex
Resource: http://bioplex.hms.harvard.edu/

Genes (14):
ASPSCR1 GABRE GPR21 GRPR HTR2C IL17RC PTH1R RNF181 SIRT2 SLC18A1 SLC39A12 SLC9D1 TACR1 UQCC1
